Organism: Rattus norvegicus
Source: miEAA, miRWalk GO mature

microRNAs (1):
rno-miR-146a-5p

microRNA set: GO0014067 negative regulation of phosphatidylinositol 3 kinase cascade
